dilated cardiomyopathy pathway
Rattus norvegicus, Rat Genome Database Pathway Ontology annotations

Dilated cardiomyopathy (DCM) is a condition in which the heart is weakened and enlarged resulting in inefficient blood pumping. Although mostly occurring in adults, it can also affect children.

Identifier: PW:0001036
Synonyms: DCM pathway
Parent terms: is a cardiomyopathy pathway
Evidence codes: IEA electronic annotation

Genes annotated directly: IEA from KEGG (85):
- Actb (actin, beta)
- Actc1 (actin, alpha, cardiac muscle 1)
- Actg1 (actin, gamma 1)
- Adcy1 (adenylate cyclase 1)
- Adcy2 (adenylate cyclase 2)
- Adcy3 (adenylate cyclase 3)
- Adcy4 (adenylate cyclase 4)
- Adcy5 (adenylate cyclase 5)
- Adcy6 (adenylate cyclase 6)
- Adcy7 (adenylate cyclase 7)
- Adcy8 (adenylate cyclase 8)
- Adcy9 (adenylate cyclase 9)
- Adrb1 (adrenoceptor beta 1)
- Atp2a2 (ATPase sarcoplasmic/endoplasmic reticulum Ca2+ transporting 2)
- Cacna1c (calcium voltage-gated channel subunit alpha1 C)
- Cacna1d (calcium voltage-gated channel subunit alpha1 D)
- Cacna1f (calcium voltage-gated channel subunit alpha1 F)
- Cacna1s (calcium voltage-gated channel subunit alpha1 S)
- Cacna2d1 (calcium voltage-gated channel auxiliary subunit alpha2delta 1)
- Cacna2d2 (calcium voltage-gated channel auxiliary subunit alpha2delta 2)
- Cacna2d3 (calcium voltage-gated channel auxiliary subunit alpha2delta 3)
- Cacna2d4 (calcium voltage-gated channel auxiliary subunit alpha2delta 4)
- Cacnb1 (calcium voltage-gated channel auxiliary subunit beta 1)
- Cacnb2 (calcium voltage-gated channel auxiliary subunit beta 2)
- Cacnb3 (calcium voltage-gated channel auxiliary subunit beta 3)
- Cacnb4 (calcium voltage-gated channel auxiliary subunit beta 4)
- Cacng1 (calcium voltage-gated channel auxiliary subunit gamma 1)
- Cacng2 (calcium voltage-gated channel auxiliary subunit gamma 2)
- Cacng3 (calcium voltage-gated channel auxiliary subunit gamma 3)
- Cacng4 (calcium voltage-gated channel auxiliary subunit gamma 4)
- Cacng5 (calcium voltage-gated channel auxiliary subunit gamma 5)
- Cacng6 (calcium voltage-gated channel auxiliary subunit gamma 6)
- Cacng7 (calcium voltage-gated channel auxiliary subunit gamma 7)
- Cacng8 (calcium voltage-gated channel auxiliary subunit gamma 8)
- Dag1 (dystroglycan 1)
- Des (desmin)
- Emd (emerin)
- Gnas (GNAS complex locus)
- Igf1 (insulin-like growth factor 1)
- Itga1 (integrin subunit alpha 1)
- Itga10 (integrin subunit alpha 10)
- Itga11 (integrin subunit alpha 11)
- Itga2 (integrin subunit alpha 2)
- Itga2b (integrin subunit alpha 2b)
- Itga4 (integrin subunit alpha 4)
- Itga5 (integrin subunit alpha 5)
- Itga6 (integrin subunit alpha 6)
- Itga7 (integrin subunit alpha 7)
- Itga9 (integrin subunit alpha 9)
- Itgb1 (integrin subunit beta 1)
- Itgb3 (integrin subunit beta 3)
- Itgb4 (integrin subunit beta 4)
- Itgb5 (integrin subunit beta 5)
- Itgb6 (integrin subunit beta 6)
- Itgb7 (integrin subunit beta 7)
- Itgb8 (integrin subunit beta 8)
- Lama2 (laminin subunit alpha 2)
- Lmna (lamin A/C)
- Mybpc3 (myosin binding protein C3)
- Myh6 (myosin heavy chain 6)
- Myh7 (myosin heavy chain 7)
- Myl2 (myosin light chain 2)
- Myl3 (myosin light chain 3)
- Pln (phospholamban)
- Prkaca (protein kinase cAMP-activated catalytic subunit alpha)
- Prkacb (protein kinase cAMP-activated catalytic subunit beta)
- Prkx (protein kinase cAMP-dependent X-linked catalytic subunit)
- Ryr2 (ryanodine receptor 2)
- Sgca (sarcoglycan, alpha)
- Sgcb (sarcoglycan, beta)
- Sgcd (sarcoglycan, delta)
- Sgcg (sarcoglycan, gamma)
- Slc8a1 (solute carrier family 8 member A1)
- Tgfb1 (transforming growth factor, beta 1)
- Tgfb2 (transforming growth factor, beta 2)
- Tgfb3 (transforming growth factor, beta 3)
- Tnf (tumor necrosis factor)
- Tnnc1 (troponin C1, slow skeletal and cardiac type)
- Tnni3 (troponin I3, cardiac type)
- Tnnt2 (troponin T2, cardiac type)
- Tpm1 (tropomyosin 1)
- Tpm2 (tropomyosin 2)
- Tpm3 (tropomyosin 3)
- Tpm4 (tropomyosin 4)
- Ttn (titin)
